# Clock (clock circadian regulator)

Organism: Mus musculus
Source: ChIP-Atlas target genes
Method: ChIP-seq peaks within 1 kb of the transcription start site, averaged over public experiments; at most 1,000 genes are listed

Genes ranked by mean peak score (1000):
Nr1d2, Per2, Tef, Ciart, Adh5, Nup50, Nucleolin, Per3, Cry1, Jade1, Nptn, Coq10b, Mthfd1l, Fbxo30, Hapstr1, Fam76a, Rorc, Bhlhe40, Gmfb, Khdrbs1, Ccno, Bnip3, Cry2, Ankrd12, Dbp,
Zfp292, Gnpnat1, Avpi1, Klf16, Supv3l1, Ccdc85b, Mapk6, Tspan4, Ube2q1, Tbcel, Hif1a, Serf2, Nr1d1, Sumo2, Klf11, Abcf2, Sde2, Lcorl, Ilf3, Junb, Slc27a2, Aven, Asmt, Mknk2, Rpp38,
Cnn3, Zzz3, Hmgn2, Eef2k, Dgat2, Rnf145, Txndc16, Gpr137c, Hlf, Ntpcr, Taf1c, Gpr146, Mapk8, Nfix, Pip4p1, Oasl1, Lamp1, Upp2, Ddx50, Pus7, Bhlhe41, Pms2, Aimp2, Rsad1, Slc41a1,
Klf15, Trpm7, Napa, Phf1, Ccdc88c, Sertad1, Xndc1, Rnf121, AW549877, Pgm2l1, Ccne2, Slc35a5, Atg3, Atxn3, Dvl2, Ubald1, Mex3d, Usp2, Per1, Usp36, Tulp4, Vmn2r4, Eif5a2, Utp11, Cops7a,
Ndufa6, Osbpl2, Dusp7, Gga2, Fnip1, Herpud1, Zcwpw1, Mepce, Ptp4a2, Zswim7, Ypel5, Ttc19, Phospho1, Eps15l1, Slc20a1, Sertad2, Pcbp1, Cep295, Atl3, Osbpl5, Marchf8, Smim14, Pbld2, Hnrnph3, Slc30a1,
Dis3l2, Kmt2c, Ino80, Golga5, Plag1, Insig1, Ski, Atp2b1, Nfe2l2, Hoga1, Pla2g6, Lss, Gid4, Qki, Arl4a, Tmem222, Sec24a, Rbm4b, Dynlt2a2, Dynlt2a3, Vps13a, Atf7, Ttc39b, Ppp1r15b, Dnajc16,
Cdyl, Dazap1, Maco1, Ifrd2, Rnf13, Tcte3, Cdk4, L3hypdh, Jkamp, Zfp526, Repin1, Trim37, Mpc1, Pdxk, E030018B13Rik, Dedd2, Pabpc4, Usp28, Ttc7, Stag1, Luc7l2, Ralb, Ppp1r3e, Ndufaf4, Hes1,
Esrra, Ermardl2, Mphosph9, Mtrfr, 2410002F23Rik, Nfe2, Tjp3, Senp3, Pard6b, Slc26a2, Rnaseh2b, Ldha, C1qbp, Cuta, Ermardl1, Srm, Prdx6, Fbxo3, 4931422A03Rik, Acsl1, Vars1, D17H6S56E-5, Tet3, Ppia, Casc3,
Pdcd4, Ppm1l, Sox12, Abcf1, Sorbs3, Ermard, Susd6, Yif1b, Pcx, Pnrc1, Meig1, Qdpr, Tmem185b, Mrpl48, Slc35a4, Apbb3, Hjurp, A730008H23Rik, Taf8, Ppm1a, Mllt1, Dnajb9, Por, Spns2, Ntsr2,
Plbd2, Ado, Zmym6, Cyth1, Hnrnpa1, Cbx5, Coq8a, Stk35, Pigw, Myo19, Rab3gap2, Hspa9, Nampt, Pdcd11, Atp5mk, Mknk1, Polr2l, Macrod1, Ercc6, Lamtor4, Lrp1, Tomm20, Crebrf, Odc1, Brd2,
Hdgf, Eif4g1, Inmt, Engase, Zbtb7b, Ecsit, Ppat, Paics, Nme6, H2-DMa, Pim3, Xpnpep3, St13, Rps6ka4, Xrcc1, Hdac11, Foxo3, Mcfd2, Rmnd1, Dcph1, Tex14, Wee1, Rev1, Cdk5r1, P2ry2,
Rrn3, BC049762, Alpk1, Anxa7, Slc25a39, Phf20, Hnrnpf, Urad, Zfp706, Slc6a6, Shmt1, Ifrd1, Yaf2, Ggnbp2, Zfp36l2, Bmp2k, Mcoln1, Rcbtb1, Trappc10, Arrdc1, Slc6a9, Clcn2, Gpd1l, Matr3, Wars2,
Zbtb35, Pfkl, Gnb1, Hsdl1, Dnaaf1, Pou2f1, Parp3, Rrp9, Dbi, 3110009E18Rik, Dusp12, Echs1, Setd4, Trim8, Ctsd, Vdac1, Gas2, Fancf, Rad51c, Rassf1, Egln2, Rpl14, Zbtb10, Gbe1, Krr1,
Dlgap4, Ube2q2, Ddx39a, Hsf1, Bop1, Rhebl1, Usp22, Snx8, Cecr2, Bsg, Sap18b, Sap18, Akap11, U2surp, Sec62, Vps26a, Map2k7, Pdia3, Catsper2, Tor1aip2, Hspe1, Hspd1, Riox2, Klf10, Xpot,
Reep3, Fnip2, Narf, Selenbp1, Irs2, Pcyt2, Arrb2, Fkbp4, Prrg4, Tatdn2, Rbbp6, Etnk2, Slc60a2b, Ces1e, Aph1c, Frmd6, Trim65, Srcap, Lrrc63, Lcp1, Hbp1, Albfm1, Sesn1, Dars1, A430005L14Rik,
Ip6k1, Serpine1, Pipox, Etv5, Paxip1, Hps5, Gtf2h1, Eif4a1, Usp4, Ttc32, Edf1, Rasd2, Gtf2f1, Ptpa, Crat, Denr, Siah2, Pes1, Cetn3, Spring1, Rnft2, Ctdp1, Nutf2, Hacd3, Tmem11,
Nmnat3, Rasl11b, Tada2a, Phf7, Bap1, Laptm4a, Cndp2, Nrep, Thap4, Atg4b, Neu2, Smad2, Coa7, Ywhag, Lyrm4, Fars2, Pnpo, Foxred2, Wdr4, Ngef, Vdac2, Ankrd28, Ppp1r3c, Bahcc1, Cnnm2,
Ccdc9, Cfap20, Azin1, Cep57l1, Lmbr1l, Polr2h, Ddx59, Vkorc1, Trim45, Kansl2, Mars2, Jmy, Epop, Gatd3a, Ehmt2, Mrpl36, Fntb, Fam50a, Mtrnr2l7, Lamc1, Lonrf1, Nopchap1, Mthfr, Clcn6, Tesmin,
Cic, Ipo5, Trmo, Wdr38, Ndel1, Usp53, Insig2, Adi1, Dmac2, Pip5k1c, Arhgap35, Gstt2, Atp6v1h, Ankrd37, Ccdc6, Slc60a2a, Lactb2, Mgll, Atf3, Npm1, Zkscan6, Anks3, Dnaaf8, Afg2a, Nudt6,
Gtf2a1, Fubp1, Dnajb4, Klf9, Nat10, Atp7b, Alg11, Erf, Cstf1, Aurka, Bod1l, Clpp, Lrp3, Larp1, G6pc3, Arhgap12, Parp1, Klhl9, Marveld1, Dmxl2, Ddhd2, Taf9, Rad17, Ak6, Ercc6l2,
Iba57, Dnaaf10, Pno1, Ran, Ddb1, Zbtb14, Mrpl54, Uqcc6, Opa3, Ctsl, Tbc1d15, Srd5a1, Nsun2, Gtf3a, Srpk2, Qtrt2, Ccdc191, Sanbr, Hebp1, Bax, Pten, Mia2, Nck1, Arhgap42, Smim10l1,
Mettl13, Snx5, Mgme1, Ldlrad3, Zbtb40, Gpn3, Fam216a, Nr3c1, Gtf3c4, Ddx31, Ptp4a1, Hs6st1, Kdm2a, Lrrc58, Clcn7, Rybp, Osbpl1a, Zc3h6, Cited2, Mat2b, Cdv3, Mbd3, Map2k6, Nfx1, Akr1d1,
Ogdh, Hexa, Ctsf, Qrich1, Atp6v1c1, Nr2f2, Mxd3, Pfkfb3, Pbrm1, Tdrd3, Cnnm4, Nab2, Klhl24, Sirt1, Kdm4c, Acaa2, Tmem175, Gak, Leng8, Zranb2, Mob1a, Tada1, Stt3b, Txnl1, Wdsub1,
Slc7a2, Sil1, Lipe, Scaf11, Ipo13, Senp8, Myo9a, Ugt1a1, Tbccd1, Dnajb11, Crtc1, Gstm1, Susd1, Nup155, Dusp3, Polr3h, Hinfp, Adcy10, Lonp1, Catsperd, Il6ra, Sh2b3, Ccdc134, Rmnd5a, Ubtd1,
Mms19, Pdk1, Utp15, Ankra2, Mapre2, Frat2, Nup210, Pola2, Tspyl1, Polr3b, Arsa, Retreg2, Cnppd1, Rhobtb1, A930033H14Rik, Rps11, Ubfd1, Ears2, Slc5a6, Atraid, Amdhd2, Csrnp1, Uqcrq, Fam91a1, Tfdp1,
Dnpep, Sox7, Zbtb25, Zbtb1, Fnbp4, 1810055G02Rik, Matcap1, Strbp, Zc3h8, Met, Cfh, Smg9, Zfyve9, Mnt, Mfsd1, Pgcka1, Nme2, Rnf130, Ddt, Top3a, Smcr8, Mrto4, Emc1, Slc25a33, Erlin1,
Asb7, Ninj1, Acat1, Rbp4, Mbnl1, Calm3, Klf3, Tbck, Aimp1, Slc49a4, 0610030E20Rik, Pemt, Mob1b, Focad, Kng2, Sephs2, Stk40, Cc2d1b, Dyrk1a, Max, Map3k7, Qtman, Sdf4, B3galt6, Fam20b,
Odad4, Tmem131l, Eef1a1, Eif1ad, Banf1, Adck5, Selenos, Spag4, Rpl10a, Top1mt, Sbno1, Dock5, Atosa, Znrf3, Stard4, Slc38a4, Cln6, Cdk12, Mtch2, Fggy, Pdp2, Hspa4, Taf4b, Ahctf1, Slc25a32,
Dcaf13, Psmg2, Cep76, Zfp661, Tmem97, Inpp5e, Slc38a9, Urgcp, Gne, Eif6, Rab40c, Atxn2, Nol7, Hes6, Cd164, Cpn1, Nktr, Dnajb5, Cnbp, Atp6v0b, Ndrg1, Srsf1, Gprc5c, Hacl2, Tbc1d5,
Idh1, Dph6, Atic, Mrps5, Flcn, Syncrip, Ubr5, Rangap1, Ptbp1, Angptl4, Tgif1, Gns, Ssr1, Snai3, Baz1b, Tmem43, Chchd4, Gfod1, Faf1, Tsc1, Alg1, Mydgf, Hey1, Abca8b, Hcfc2,
Fech, Cipc, Aifm2, Clcn4, Tbl2, Slc39a9, Erh, Pcgf5, Kmt5b, Ogfrl1, Pgm1, Tle1, Rps9, Wdr77, Cd302, Atp5pb, Tlcd1, Adk, Ube2i, Dpf2, Ap3m1, Canx, Ppp4r3b, Bckdha, Leng9,
Cpeb1, Mrpl23, Eif4a3, Camta1, Pcsk9, Acvr1b, C1rl, Mxd4, Tm9sf1, Fam241a, Actr3, Dhps, Tars1, Eprs1, Slc25a13, Nop14, Grk4, Adpgk, Gar1, Wdr27, 1600012H06Rik, Meiosin, Slc35g1, Glrx5, Slc25a22,
Rnf43, Gorab, Ppara, Stam2, Pyurf, Styxl1, Mdh2, Abhd16a, Impact, Ggact, Eci2, Pelo, Pfn1, Tfeb, Slc10a3, Gm44504, Dyrk1b, Nars2, Prkaca, Kpna2, Ube3d, Plcg1, Rab5a, Lyset, Moap1,
Ankrd9, Znrf2, Paqr7, Fhip2a, Dctpp1, Ndc1, Sec31a, Cobll1, Exosc5, Odf2, Eif5, Mat2a, Tmem37, Slc29a2, Rpl27, Galt, Gna13, Plcxd2, Psmb2, Wbp2, Srp72, Fbl, Shld2, Glud1, Lrrc8d,
Rpl21, Rprd2, Phrf1, Abcc2, Slc25a51, Hilpda, Puf60, Abhd11, Hook1, Eif4ebp1, Rps19, Ptprs, F3, Enpp1, Ap3d1, Spout1, P4hb, Mtrr, Fastkd3, Txn2, Rassf6, Pgrmc2, Supt5, Trip4, Imp3,
Stam, Lsm1, Bag4, Rpia, Naa60, Rnf123, Sik1, Tom1, Rnf115, Polr3c, Nolc1, Lin52, Aldh6a1, Chlsn, Pdap1, Bud31, Ankfy1, Zfhx2, Hsd11b1, Tent4a, Prr3, Gnl1, Galm, Zfp566, Arfgap3,
Sh3glb1, Pex39, Agbl5, Slc35b1, Mst1, Sbk1, Snx13, Rnmt, Mims1, Eftud2, Dnaaf19, Lrrc8a, Rragc, Cbs, Ptdss1, Mterf3, Cldn12, Txnrd2, Comt, Cask, Rbfox2, Zbtb8os, Rbbp4, Oplah, H2ac25,
Vps26c, Jph1, Slc33a1, Mxi1, Gnmt, Akap9, Tmc1, Nfib, Cln5, Shld1, Hint3, Trip6, Elf2, Cul5, Brat1, Pnpla7, Mrpl41, Cdk7, Ttc14, Slc7a5, Bkgd, Parp16, Cyp20a1, Srsf2, Fadd,
Pcbd1, Polr3d, Calr3, 1700030K09Rik, Scamp5, Hps1, Srebf1, Urb2, Taf5l, Actb, Hsph1, Cdk20, Slc35f5, Sdad1, Atmin, Abhd14a, Smarca4, Mindy2, Slc66a2, Cct8, Sik2, Pitpnb, Lipt2, Ptpn4, Rps28,
Ndufa7, Polr3f, Dzank1, Kdm4b, Lap3, Kifc5b, Cluh, Kifc1, Txnl4a, Naa12, Tcp11l2, Mfsd11, Eif5a, Amotl2, Usp49, Chtop, Nup85, Irak1bp1, Rraga, Tmcc3, Arf3, Serpina1b, Syne4, Pmf1, Vmac
